negative regulation of adenosine receptor signaling pathway
Gallus gallus, Gene Ontology annotations

Any process that stops, prevents, or reduces the frequency, rate or extent of the adenosine receptor signaling pathway. The adenosine receptor pathway is the series of molecular signals generated as a consequence of an adenosine receptor binding to one of its physiological ligands.

Identifier: GO:0060169
Synonyms: negative regulation of adenosine receptor signalling pathway
Parent terms: is a negative regulation of G protein-coupled receptor signaling pathway; is a regulation of adenosine receptor signaling pathway
Regulates: negatively regulates G protein-coupled adenosine receptor signaling pathway
Aspect: biological process
Evidence codes: IBA biological aspect of ancestor; IEA electronic annotation

Genes annotated directly (1):
- ADA (adenosine deaminase): involved in, IBA; IEA
